Organism: Bos taurus
Source: Gene Ontology annotations
Aspect: biological process
Evidence codes: IBA biological aspect of ancestor; IDA direct assay; IEA electronic annotation; ISS sequence or structural similarity

Genes annotated directly (8):
- SLC35D1 (solute carrier family 35 member D1): acts upstream of positive effect, ISS
- EXT2 (exostosin glycosyltransferase 2): involved in, IDA PMID:11256613; IDA PMID:9756849; IEA; ISS
- GLCE (glucuronic acid epimerase): involved in, IDA PMID:9346972; IEA; IBA
- XYLT2 (xylosyltransferase 2): involved in, IBA; IEA; ISS
- HS6ST3: involved in, IBA
- UGDH (UDP-glucose 6-dehydrogenase): involved in, ISS; IEA
- HS2ST1: involved in, IBA
- EXT1 (exostosin glycosyltransferase 1): involved in, ISS; IEA

Genes annotated directly: involved in, IEA (9):
HS3ST3A1, DSE, HS3ST1, EXTL3, B3GALT6, NDST3, HS3ST4, EXTL1, HS3ST3B1

Genes annotated directly: involved in, IBA; IEA (4):
- NDST4 (N-deacetylase and N-sulfotransferase 4)
- NDST1 (N-deacetylase and N-sulfotransferase 1)
- XYLT1 (xylosyltransferase 1)
- NDST2 (N-deacetylase and N-sulfotransferase 2)

GO term: heparan sulfate proteoglycan biosynthetic process
The chemical reactions and pathways resulting in the formation of heparan sulfate proteoglycans, which consist of a core protein linked to a heparan sulfate glycosaminoglycan. The heparan sulfate chain is composed of the repeating disaccharide unit beta-(1,4)-N-acetyl-D-glucosamine-alpha-(1,4)-hexuronic acid, the former being either sulfated or deacetylated on its amino group as well as sulfated on one of its hydroxyl groups, and the latter being e a mixture of sulfated and nonsulfated D-glucuronic and L-iduronic acids. Heparan sulfate chains are covalently linked to serine/threonine residues (O-linked) of the core protein via a tetrasaccharide linker sequence (xylose-galactose-galactose-glucuronate).
Identifier: GO:0015012
Synonyms: heparan sulfate proteoglycan anabolism; heparan sulfate proteoglycan biosynthesis; heparan sulfate proteoglycan formation; heparan sulfate proteoglycan synthesis; heparan sulphate proteoglycan biosynthesis; heparan sulphate proteoglycan biosynthetic process
Parent terms: is a proteoglycan biosynthetic process; is a heparan sulfate proteoglycan metabolic process; is a protein O-linked glycosylation via xylose
